actin filament depolymerization (GO:0030042)
Drosophila melanogaster, FlyEnrichr library GO Biological Process GeneRIF Predicted zscore

Set type: genes predicted for the term from their co-expression with genes already linked to it

Genes (59):
Csk, Bruce, CLIP-190, Dap160, Pvf3, Toll-7, lilli, spen, scrib, par-1, futsch, Hs6st, Lasp, Cul3, toc, ct, ps, shn, sqz, Ptp10D, Lrrk, Afti, Dscam1, Mical, bves,
bchs, capu, unc-13, gish, IP3K2, rhea, Synj, PDZ-GEF, fwd, unc-5, NetB, tud, Dif, dock, Wnk, EcR, Nf1, Srpk79D, CadN, poe, shot, pigs, Ten-m, RhoGEF3, Klp98A,
orb2, Mbs, DIP2, bun, frtz, fab1, Lk6, Vrp1, Slik
